Organism: Rattus norvegicus
Source: Gene Ontology annotations
Aspect: molecular function
Evidence codes: IEA electronic annotation; ISO sequence orthology; ISS sequence or structural similarity

Genes annotated directly (3):
- Adrb3 (adrenoceptor beta 3): enables, IEA; ISS; ISO
- Adrb1 (adrenoceptor beta 1): enables, IEA
- Adrb2 (adrenoceptor beta 2): enables, IEA

Further genes annotated to more specific terms (1):
- Gpr88

GO term: beta-adrenergic receptor activity
Combining with epinephrine or norepinephrine to initiate a change in cell activity via activation of a G protein, with pharmacological characteristics of beta-adrenergic receptors; the activity involves transmitting the signal to the Gs alpha subunit of a heterotrimeric G protein.
Identifier: GO:0004939
Synonyms: beta adrenoceptor
Parent terms: is a adrenergic receptor activity
Child terms with annotated genes: beta1-adrenergic receptor activity (1); beta2-adrenergic receptor activity (2); beta3-adrenergic receptor activity (1)
